Transcription factor: FLYWCH1 (FLYWCH-type zinc finger 1)
Species: Homo sapiens
Database: ChEA3 tissue library, muscle
Content: genes co-expressed with the factor in samples of this tissue

Co-expressed genes (300):
SELENOO INTS11 ATG2A PNPLA6 ULK1 TSNARE1 CAMTA2 TMEM175 USP20 PLEKHM2 TBC1D10B NR1H2 TBC1D17 EPN1 PKN1 RNPEPL1 SYMPK SHARPIN HDAC10 PIDD1 FAM234A INTS1 ZBTB7A ABTB1 PTPN23
CTBP1 RAB40C ZFTRAF1 EXD3 TRMT2A YJU2B SYVN1 E4F1 TMEM8B WBP2 TOLLIP MAP2K2 RFNG ZC3H3 GNA11 SPTBN4 TPCN1 EVI5L DGKZ NHERF2 MAN2C1 MIB2 PPP6R2 SCRIB NPRL3
EPHX1 HSF4 MAFK D2HGDH ANAPC2 ASPSCR1 UNKL SBF1 TRIM3 TJAP1 TSC2 CCDC22 IQSEC2 PDE4A POLM PHF1 FAM193B WASH2P RXRB ZBTB4 HECTD3 ZNF862 ANXA11 GIGYF1 POLRMT
HSF1 PRPF40B ZBTB7B TBL3 FBXW5 PPP1R37 MED25 MAU2 SLC66A2 MOB2 SH2B1 MAP3K10 TOM1 POMT1 TUBGCP6 TMEM250 DUS1L KLC2 MED16 AKT1S1 NFIC NFIX AGPAT3 PRR12 ASCC2
TAB1 PIGZ FCSK CLASRP WDR24 NAPA PKD1 TUT1 IGHMBP2 SREBF1 C11orf68 CXXC1 PLCD3 TMEM94 PNPLA2 MGRN1 FBRSL1 SQSTM1 POLL PLEKHH3 INPP5E CALCOCO1 ENGASE RP11-5A19.5 ATG9A
TAFAZZIN RANBP10 HEXD STK11 GGA3 SLC25A28 IRF2BP1 PNPLA7 CCDC92 DPH1 TICAM1 MCOLN1 ANO8 MAP2K3 CLCN7 FBRS STARD3 BTBD2 PEX14 PI4KB ZER1 PRPF6 PELI3 CIC RECQL5
PITPNM2 CDC37 ZNF692 SCYL1 PKD1P1 ZSWIM9 ACAP3 GLI4 TESK1 CIZ1 DNM2 METTL25B TNS2 ZNF444 TMEM161A FBXO31 NPEPL1 FBXL8 RNF31 ZNF276 FLII WASH7P SCAF1 XAB2 RTEL1-TNFRSF6B
WASH6P NOXA1 TNFSF12 PELP1 AXIN1 PLA2G6 WASH3P ZNF213 AC093838.4 PCIF1 PRICKLE3 IL17RC SH3GLB2 MBD6 CNPPD1 CC2D1A SPSB3 MUS81 SLC27A1 TYK2 FHIP2B UBALD1 DLGAP4 CENPB MLXIP
QTRT1 FZR1 WDTC1 GAA ANKRD24 TNFRSF14 LONP1 SLC8B1 ACBD4 GNPTG VEGFB RGL2 URGCP KEAP1 PPP2R5B ZFYVE28 ADCK1 VPS4A ZDHHC7 ZNF358 CD99L2 USP21 LDLRAP1 FO538757.1 TXNRD2
CROCC WRAP73 CUEDC1 EXOC3 ADAMTS13 NAGPA SLC9A8 ZNF865 DENND4B TRPM4 MAP2K7 SLC6A8 BRF1 KAT2A ZNF777 DNAJC4 RP11-958N24.1 AGAP2 ZFYVE19 ENDOV DNAJB2 CRTC2 LRP3 ZNF341 MON1A
OSBPL7 MAP7D1 SETD1B ZBTB47 TAF6L TPRG1L MAP3K6 COG1 ABCD1 PARP10 PPIL2 ZNF579 CLUH ADAMTSL5 CDK11B TMEM86B FLCN PILRB NOL3 MYBBP1A FASTK TRIP10 TMEM204 ZNF517 NAA80
WDR45 RNF187 ABHD17A RPAP1 CBX7 NLRX1 ARAF CEBPB PEX6 COASY SLC29A2 PKD1P6 FUZ MINK1 GRK2 SLC2A4RG TRAPPC12 MLST8 MAN2A2 OCEL1 HOMER3 SCNN1D TMEM150A IDH3G ADAM15
